Organism: Mus musculus
Source: Gene Ontology annotations
Aspect: cellular component
Evidence codes: EXP inferred from experiment; IBA biological aspect of ancestor; IDA direct assay; IEA electronic annotation; ISO sequence orthology; ISS sequence or structural similarity

Genes annotated directly (19):
- Spire2 (spire type actin nucleation factor 2): colocalizes with, IDA PMID:21620703
- Spire1 (spire type actin nucleation factor 1): colocalizes with, IDA PMID:21620703 | located in, IEA
- Diaph3 (diaphanous related formin 3): is active in, IDA PMID:20660154
- Rab21 (RAB21, member RAS oncogene family): located in, EXP PMID:18804435; IEA; ISO
- Svil (supervillin): located in, ISS; IEA
- Arf6 (ARF GTPase 6): is active in, ISO | located in, ISS; IEA; ISO
- Wdr73 (WD repeat domain 73): colocalizes with, IEA; ISO | located in, ISS; IEA
- Septin6 (septin 6): located in, IDA (part of helper T cell) PMID:22232702; IEA
- Nf2 (neurofibromin 2): located in, IDA PMID:9631655
- Pdxp (pyridoxal (pyridoxine, vitamin B6) phosphatase): colocalizes with, ISS; IEA; ISO
- Plk4 (polo like kinase 4): located in, EXP PMID:11301255; IEA
- Rab11fip3 (RAB11 family interacting protein 3 (class II)): is active in, IBA; ISO | located in, ISS; IEA; ISO
- Exoc7 (exocyst complex component 7): is active in, IEA; ISO
- Stambp (STAM binding protein): is active in, IBA | located in, IDA PMID:18388320; ISO; IEA
- Psd2 (pleckstrin and Sec7 domain containing 2): located in, IDA PMID:23603394; IEA
- Rhoa (ras homolog family member A): colocalizes with, ISS; IEA; ISO | is active in, IBA | located in, ISS; IEA
- Pstpip1 (proline-serine-threonine phosphatase-interacting protein 1): located in, IDA PMID:9265651; IEA
- Tpm3 (tropomyosin 3, gamma): located in, IDA (part of oocyte; part of 1-cell stage embryo) PMID:9473354
- Hmcn1 (hemicentin 1): located in, EXP PMID:21215633; IEA

Genes annotated directly: located in, ISO (7):
Cit, Or2a7, Septin5, Katnbl1, Kif20a, Itgb1, Spn

Genes annotated directly: located in, IEA; ISO (6):
- Myh10 (myosin, heavy polypeptide 10, non-muscle)
- Rdx (radixin)
- Icam2 (intercellular adhesion molecule 2)
- Htr3a (5-hydroxytryptamine (serotonin) receptor 3A)
- Ppp1cc (protein phosphatase 1 catalytic subunit gamma)
- Men1 (multiple endocrine neoplasia 1)

Genes annotated directly: located in, ISS; IEA; ISO (17):
- Pkn2 (protein kinase N2)
- Rab11a (RAB11A, member RAS oncogene family)
- Lima1 (LIM domain and actin binding 1)
- Rala (Ras like proto-oncogene A)
- Mastl (microtubule associated serine/threonine kinase-like)
- Pkn1 (protein kinase N1)
- Rhoc (ras homolog family member C)
- Myh9 (myosin, heavy polypeptide 9, non-muscle)
- Dctn3 (dynactin 3)
- Plcd3 (phospholipase C, delta 3)
- Pitpnm1 (phosphatidylinositol transfer protein, membrane-associated 1)
- Ect2 (epithelial cell transforming 2)
- Psd (pleckstrin and Sec7 domain containing)
- Ankrd45 (ankyrin repeat domain 45)
- Cep55 (centrosomal protein 55)
- Plekhg6 (pleckstrin homology and RhoGEF domain containing G6)
- Rhob (ras homolog family member B)

Genes annotated directly: located in, IEA (7):
- Septin2 (septin 2)
- Fsd1 (fibronectin type 3 and SPRY domain-containing protein)
- Hmcn2 (hemicentin 2)
- Septin7 (septin 7)
- Ssh1 (slingshot protein phosphatase 1)
- 4930544G11Rik (RIKEN cDNA 4930544G11 gene)
- Nde1 (nudE neurodevelopment protein 1)

Genes annotated directly: is active in, IBA | located in, ISS; IEA; ISO (4):
Mylk, Rab11fip4, Racgap1, Zfyve19

Shown not to apply (1):
- Psd3 (pleckstrin and Sec7 domain containing 3): located in, IDA PMID:23603394

GO term: cleavage furrow
The cleavage furrow is a plasma membrane invagination at the cell division site. The cleavage furrow begins as a shallow groove and eventually deepens to divide the cytoplasm.
Identifier: GO:0032154
Parent terms: is a plasma membrane region; part of cell division site
